Organism: Macaca mulatta
Source: Gene Ontology annotations
Aspect: biological process
Evidence codes: IEA electronic annotation

Genes annotated directly: involved in, IEA (11):
ZNF502 VPS37B CHMP2A VAPB PC TSG101 DDB1 CAV2 VAPA CHMP2B RAB7A

Further genes annotated to more specific terms (15):
TM9SF1, CHMP6, ARL8B, VPS4A, VPS4B, CHMP7, A0A5F8A6J7, CHMP4B, CHMP4A, SNTB2, CHMP5, A0A1D5QK65, CHMP4C, CHMP1B, CHMP3

GO term: viral release from host cell
The dissemination of mature viral particles from a host cell, e.g. by cell lysis or the budding of virus particles from the cell membrane.
Identifier: GO:0019076
Synonyms: release of virus from host; viral exit; viral release; viral shedding; virus exit from host cell
Parent terms: is a viral process; is a exit from host cell; part of viral life cycle
Child terms with annotated genes: non-lytic viral release (17)
